Organism: Escherichia coli K-12
Source: Gene Ontology annotations
Aspect: molecular function
Evidence codes: IBA biological aspect of ancestor; IDA direct assay; IEA electronic annotation; IMP mutant phenotype

Genes annotated directly (1):
- hmp: enables, IDA PMID:10777548; IMP PMID:9724711; IEA; IBA

GO term: nitric oxide dioxygenase [NAD(P)H] activity
Catalysis of the reaction: 2 NO + 2 O2 + NAD(P)H + H+ = 2 nitrate + NAD(P)+.
Identifier: GO:0008941
Parent terms: is a oxidoreductase activity, acting on paired donors, with incorporation or reduction of molecular oxygen, NAD(P)H as one donor, and incorporation of two atoms of oxygen into one donor
